Disease: Leukemia, B-Cell
Species: Homo sapiens
Database: DisGeNET, all sources
UMLS: C2004493
Class: Neoplastic Process

Score 0.1 to 0.3 (2):
- BCL2 (BCL2 apoptosis regulator)
- CD19 (CD19 molecule)

Score below 0.1, mostly text-mined (237):
CASP3 BAX CCND1 BCL6 MCL1 MYC ABL1 BCL3 BTK BCL11B AKT1 ARR3 CASP9 CASR CXADR ETV6 IGH IRF4 PRKAR1A SPG7 TNF TP53 NR1I3 TRIM13 CXADRP1
BIRC2 CASP8 CD5 CD6 MS4A1 CD40 CDKN1A IL6 MME MMP9 NFKB1 PAX5 PIK3CA PIK3CB PIK3CD PIK3CG PSMB6 TRBV20OR9-2 YY1 ARHGEF7 PDLIM7 BCL2L11 TNFSF13B DLL1 ASCC1
KRT20 DUX4 H3P40 PARP1 APAF1 BIRC3 XIAP AQP1 ATM ATR BCL9 BID BMI1 BNIP3 BRAF BTG1 RUNX1 CCND2 CD247 CD9 CD22 CD28 CD33 CD34 CD37
CDK4 CCR7 CRMP1 CSPG4 CTLA4 CUX1 DLX3 DUSP5 ERG MECOM EZH2 PTK2B FASN FLG FLT3 FOS GPLD1 GRM3 H1-0 HCLS1 HLA-DOA HLA-DOB NR4A1 HOXA@ HOXA9
IL1A IL2 IL2RA IL2RB IL2RG IL3RA CXCL8 TNFRSF9 ITGAX IVL JAK2 LAMA4 LMO1 MAGEA1 MAS1 MEF2D MEIS1 MKI67 MAP3K11 MLLT1 MMP2 MPP1 MRC1 MT-CO2 MTTP
NOS3 YBX1 ROR1 ROR2 NTS NUP98 P4HB PBX1 ABCB1 ABCB4 PIM1 POU2AF1 PSMD12 PTEN PTGS2 PTK2 PLAAT4 RBP4 RENBP BRD2 RPE65 S100A8 CCL19 SGK1 SLC2A1
FSCN1 SRF ST13 STK11 ABCC8 TCF3 ZEB1 TRG TRGC1 TGFA TIMP1 TIMP2 TMSB4X TNFRSF1A TNFRSF1B USF1 UTRN UVRAG ZAP70 ZFP36 ZBTB17 BTG2 NR4A3 HMGA2 PIK3R3
DENR KHSRP TP63 BECN1 TNFSF13 TNFRSF11A IQGAP1 CFLAR BCL10 LONP1 COG1 CARTPT HDAC9 PIEZO1 DNM1L IKZF1 SEMA4D CXCL13 CKAP4 CDC37 PSIP1 POLG2 ATF5 KLRK1 TBC1D9
LPIN1 MAPK8IP2 DAPK2 SIGLEC7 CD274 ERVW-1 IGK GDE1 TRIM33 BCOR MIB1 SUGP1 ACE2 CRLF2 MAGED4B MINDY4 HAVCR2 ABCC11 TSLP BMF CCDC34 ST13P4 RNF217 PCSK9 H3P44
MIR142 MIR21 MIR196B TARP DUSP5P1 MAGED4 RNA28SN5 LINC01541 KLRC4-KLRK1 MTCO2P12 RNA28SN4 RNA28S5
